Cell type: Conventional dendritic cell(cDC), Sciatic nerve
Species: Mus musculus
Database: CellMarker 2.0
Cell Ontology: CL:0000990
Papers: Pathogenic TNF-α drives peripheral nerve inflammation in an Aire-deficient model of autoimmunity. Proceedings of the National Academy of Sciences of the United States of America 2022 (PMID 35058362)
Tissue: Sciatic nerve
Condition: normal

Marker genes (6):
- Btla (B and T lymphocyte associated): experiment (PMID 35058362)
- Ciita (class II transactivator): experiment (PMID 35058362)
- Bst2 (bone marrow stromal cell antigen 2): experiment (PMID 35058362)
- H2-Oa (histocompatibility 2, O region alpha locus): experiment (PMID 35058362)
- Fcgr1 (Fc receptor, IgG, high affinity I): experiment (PMID 35058362)
- Cd68 (CD68 antigen): experiment (PMID 35058362)
